GO term: positive regulation of serotonin secretion
Species: Rattus norvegicus
Database: Gene Ontology annotations
Description: Any process that activates or increases the frequency, rate or extent of the regulated release of serotonin.
Identifier: GO:0014064
Synonyms: up regulation of serotonin secretion; up-regulation of serotonin secretion; upregulation of serotonin secretion
Parent terms: is a regulation of serotonin secretion; is a positive regulation of monoatomic ion transport; is a positive regulation of secretion by cell
Regulates: positively regulates serotonin secretion
Aspect: biological process
Evidence codes: IDA direct assay; IMP mutant phenotype

Genes annotated directly (3):
- Crhr2 (corticotropin releasing hormone receptor 2): involved in, IMP PMID:20655906
- Lgals3 (galectin 3): involved in, IDA PMID:8347574
- Slc6a4 (solute carrier family 6 member 4): involved in, IMP PMID:25261262
